# Lennox-Gastaut syndrome

Organism: Homo sapiens
Source: DisGeNET, all sources
Class: Disease or Syndrome

Score 0.3 or more (6):
MAPK10 GABRB3 CHD2 SCN1A DNM1 CUX2

Score 0.1 to 0.3 (1):
- DGKD (diacylglycerol kinase delta)

Score below 0.1, mostly text-mined (18):
ADGRG1 ABAT BCL9 CACNA1A DCX EXT1 FOXG1 GABRA1 GABRB2 MT-ND1 QDPR SLC6A1 ARFGEF1 CYP46A1 EJM2 LGSN NEXMIF KCNT2

UMLS: C0238111
